TBPL1 (TATA-box binding protein like 1)
Homo sapiens, ChEA3 tissue library, lung

Content: genes co-expressed with the factor in samples of this tissue

Co-expressed genes (300):
PDCD10, GRAP2, GATA1, GP6, PIP4P2, NT5C3A, CGRRF1, TREML1, CLEC1B, NFE2, SVIP, RGS10, ZNF271P, ACRBP, TUBA8, SNCA, SMIM3, AC007906.1, RAB4A, MFSD2B, CFAP161, ANKRD55, OST4, PTCRA, STMP1,
AQP10, CARD19, CMTM5, GFI1B, NDUFAF3, TXNL4B, LY6G6F, ALOX12, PPBP, GP9, METTL21EP, MARCHF2, KIF2A, ZCCHC17, FKBP1B, RSU1, CETP, TMEM40, P2RX1, ITGA2B, FRMD3, SMIM5, DDX11L2, CCT6A3P, SCGB1C2,
RP11-1180F24.1, INKA1, CRBN, LGALS12, SPX, CPNE5, CAMTA1, LIMS1, GET1, CCT6A2P, DDX11L9, TMEM140, LY6G5C, MPIG6B, GABARAPL2, MPP1, LY6G6D, SWI5, NAT8B, GNG11, LSM1, TMEM185A, DYTN, RAB37, LAMTOR1,
CXCR2P1, MAX, BBLN, LYPLAL1, DAPP1, NT5M, TRPC2, MAP3K7CL, CABP5, RP3-370M22.8, RP11-578F21.9, RGS18, PTP4A2P2, HACD4, PPBPP2, GPR55, BIN2, PCP2, PF4, RGS6, PLA2G12A, ST3GAL3, AKAP19, SNRPN, TUBA4A,
SPDYC, ATL1, GP1BA, EMC3, SCGB1C1, CRYL1, HBQ1, TMEM50A, PLEKHA8P1, SELP, ARPC1B, GMPR, OAZ1, SCN1B, H3P6, ACCSL, FERMT3, MLC1, RP11-550F7.1, RUFY1, MED12L, UBE2F, VDAC3, PF4V1, AP000705.8,
AGBL5, MTFR1L, ILK, NRGN, TMEM91, DDX11L10, ASS1P1, XPNPEP1, ENKUR, PADI4, MINDY1, JSRP1, TRAPPC1, GLYATL1P2, MLH3, TCTA, NDUFA5, DAMA-236L13.19, SLFN14, TRBV7-5, NCOA4, H2AC6, KIF28P, TSPAN2, CA2,
MTHFD2L, RP11-142C4.5, TRIM58, HEMGN, DYNLRB1, HEXIM2, SNAP23, GNB5, NMNAT3, MIR1199, PVALB, PRUNE1, PIP4K2A, PCMT1, BEND2, NDUFA6, TPST2, TM6SF1, LPAR5, TUBB1, TNNC2, SH3BGRL, GLYATL1P1, GPX1, SRSF8,
TSPAN33, CTSA, PGRMC1, RAB11A, GRB14, ACSBG1, CAVIN2, BANK1, P2RY12, THEM5, PSTPIP2, PARVB, LDLRAP1, NCBP2L, RP11-142C4.4, ASB8, RSPH14, SEPTIN5, TP53TG3D, GP5, GNAZ, CTC-435M10.3, TMEM219, EFHC2, ETFRF1,
MTRF1L, RAB8A, DDX11L16, H1-6, PAIP2, FO538757.2, AP000580.1, ADIPOR1, RDH11, UIMC1, SLC18A2, PLAAT1, OR2B6, SUSD3, TMCC2, YIF1B, SVBP, GUCY1B1, M1AP, XK, LSMEM1, RHCE, PTPN18, TSPAN32, METTL22,
RAB32, MORC1, GASK1A, YPEL5, STON2, DDX11L1, SSX2IP, SNN, VN1R110P, UGT2B28, WHAMMP2, ZFAND2B, TBXA2R, VCF2, ICAM2, ARMCX6, DEDD, GPSM3, LAMP5, RBX1, LIMS3, TAL1, CKLF-CMTM1, PXT1, CCL5,
RP11-544M22.13, NIPSNAP3B, VAMP7, CYB5R1, HYAL3, CNST, DNM3, SH3BGRL3, ESAM, MMD, SNX3, DCLRE1A, MAPRE2, SCFD2, CD226, NT5C3AP1, CIDECP1, WBP2, RRM2P3, GSTA6P, CDKN2D, WASHC3, TLK1, CAPN11, ITGB3,
FAXDC2, OR2B2, GGTA1P, HIGD1A, PDE6H, SEC14L5, LYRM1, CLU, RPL23AP7, BRK1, SDHAF2, ARL15, C11orf21, MIF4GD, LIPC, FAM81B, AKIRIN2, ITGB3BP, GTF3C6, ANKDD1B, ARHGAP6, PTGS1, PRKAR2B, COMMD7, TZMP1
